Corticotropin-releasing factor receptor 1 (CRHR1)
Therapeutic Target Database, successful target

Gene: CRHR1
Synonyms: Corticotropin-releasing hormone type 1 receptor; Corticotropin-releasing hormone receptor 1; CRHR1; CRH-R 1; CRF1; CRF-R1; CRF-R; CRF-1 receptor; CRF receptor
Class: GPCR secretin
Function: G-protein coupled receptor for CRH (corticotropin- releasing factor) and UCN (urocortin). Has high affinity for CRH and UCN. Ligand binding causes a conformation change that triggers signaling via guanine nucleotide-binding proteins (G proteins) and down-stream effectors, such as adenylate cyclase. Promotes the activation of adenylate cyclase, leading to increased intracellular cAMP levels. Inhibits the activity of the calcium channel CACNA1H. Required for normal embryonic development of the adrenal gland and for normal hormonal responses to stress. Plays a role in the response to anxiogenic stimuli.

Drugs by highest clinical status
Approved: Telavancin (antagonist)
Phase 2/3: Pexacerfont (antagonist)
Phase 2: SSR125543 (antagonist); ONO-2333Ms (antagonist); GSK561679 (antagonist); Tildacerfont
Phase 1: GSK586529 (antagonist)
Discontinued in Phase 2: GW876008 (antagonist); CP-316,311 (antagonist)
Preclinical: CRA1000 (antagonist)
Terminated: NBI-37582 (antagonist); Antalarmin (antagonist); DMP-696 (inhibitor)
Investigative: N-mesityl-6-methyl-3-tosylpyridin-2-amine (inhibitor); CP154,526 (antagonist); BMS-561388 (inhibitor); CP-376395 (inhibitor); DMP-695/696 (antagonist); PD-171729 (inhibitor); N-mesityl-4,6-dimethyl-3-tosylpyridin-2-amine (inhibitor); Des-Arg(9)-[Leu(8)]-BK (antagonist)
